Organism: Bos taurus
Source: Gene Ontology annotations
Aspect: biological process
Evidence codes: IBA biological aspect of ancestor; IEA electronic annotation; ISS sequence or structural similarity

Genes annotated directly (3):
- IMPA1 (inositol monophosphatase 1): involved in, IBA
- MBOAT7 (membrane bound O-acyltransferase domain containing 7): involved in, ISS; IBA
- VAC14 (VAC14 component of PIKFYVE complex): involved in, IEA; IBA

Genes annotated directly: involved in, IEA (5):
- CDIPT (CDP-diacylglycerol--inositol 3-phosphatidyltransferase)
- DGKE (diacylglycerol kinase epsilon)
- MTMR3 (myotubularin related protein 3)
- MTMR4 (myotubularin related protein 4)
- PLCG2 (phospholipase C gamma 2)

GO term: phosphatidylinositol biosynthetic process
The chemical reactions and pathways resulting in the formation of phosphatidylinositol, any glycophospholipid in which the sn-glycerol 3-phosphate residue is esterified to the 1-hydroxyl group of 1D-myo-inositol.
Identifier: GO:0006661
Synonyms: phosphatidylinositol anabolism; phosphatidylinositol biosynthesis; phosphatidylinositol formation; phosphatidylinositol synthesis; phosphoinositide biosynthesis; phosphoinositide biosynthetic process
Parent terms: is a glycerophospholipid biosynthetic process; is a phosphatidylinositol metabolic process
